G2P Eye panel (part 2 of 4)
Homo sapiens, Gene2Phenotype (EMBL-EBI)

Genes, continued:
- CWC27: CWC27-related retinitis pigmentosa, short stature, skeletal anomalies and intellectual disability with or without ectodermal features (definitive, biallelic autosomal, loss of function) PMID:28285769
- CYP1B1: CYP1B1-related primary congenital glaucoma, type 3A (definitive, biallelic autosomal, undetermined) PMID:19643970
- CYP27A1: CYP27A1-related cerebrotendinous xanthomatosis (definitive, biallelic autosomal, loss of function) PMID:2019602
- CYP4V2: CYP4V2-related Bietti crystalline corneoretinal dystrophy (definitive, biallelic autosomal, loss of function) PMID:28051075
- CYP51A1: CYP51A1-related congenital cataract (definitive, biallelic autosomal, undetermined) PMID:22935719
- DAG1: DAG1-related congenital muscular dystrophy-dystroglycanopathy with brain and eye anomalies (definitive, biallelic autosomal, loss of function) PMID:21388311
- DCN: DCN-related corneal dystrophy, congenital stromal (definitive, monoallelic autosomal, dominant negative) PMID:15671264
- DHCR7: DHCR7-related Smith-Lemli-Opitz syndrome (definitive, biallelic autosomal, loss of function) PMID:11857552
- DHDDS: DHDDS-related retinitis pigmentosa (definitive, biallelic autosomal, undetermined) PMID:21295282
- DHX32: DHX32-related retinitis pigmentosa (limited, biallelic autosomal, loss of function) PMID:29320387
- DHX38: DHX38-related retinitis pigmentosa (limited, biallelic autosomal, undetermined) PMID:24737827
- DKC1: DKC1-related dyskeratosis congenita (definitive, monoallelic X hemizygous, loss of function) PMID:9590285
- DMPK: DMPK-related dystrophia myotonica (definitive, monoallelic autosomal, dominant negative)
- DNAJC17: DNAJC17-related retinitis pigmentosa and hypogammaglobulinemia (limited, biallelic autosomal, undetermined) PMID:26355662
- DNM1L: DNM1L-related optic atrophy (strong, monoallelic autosomal, dominant negative) PMID:28969390
- DPYD: DPYD-related dihydropyrimidine dehydrogenase deficiency (definitive, biallelic autosomal, loss of function)
- DRAM2: DRAM2-related cone-rod dystrophy (strong, biallelic autosomal, loss of function) PMID:25983245
- DSCAML1: DSCAML1-related retinitis pigmentosa (limited, biallelic autosomal, undetermined) PMID:29320387
- DST: DST-related neuropathy, hereditary sensory and autonomic (limited, biallelic autosomal, undetermined) PMID:22522446
- DTHD1: DTHD1-related retinal dystrophy (limited, biallelic autosomal, loss of function) PMID:23105016
- DTNBP1: DTNBP1-related Hermansky-Pudlak syndrome (definitive, biallelic autosomal, loss of function) PMID:28259707
- EBP: EBP-related chondrodysplasia punctata (definitive, monoallelic X heterozygous, loss of function) PMID:10391219
- EFEMP1 (EGF-like fibulin extracellular matrix protein 1): EFEMP1-related Doyne honeycomb degeneration of retina (definitive, monoallelic autosomal, undetermined) PMID:10369267
- EIF2B2: EIF2B2-related leukoencephalopathy with vanishing white matter (strong, biallelic autosomal, undetermined) PMID:21484434
- ELOVL4: ELOVL4-related Stargardt disease (definitive, monoallelic autosomal, loss of function) PMID:15557430
- ELP1: ELP1-related familial dysautonomia (definitive, monoallelic autosomal, loss of function) PMID:11179021
- ELP4: ELP4-related aniridia (strong, monoallelic autosomal, loss of function) PMID:17679951
- EMC1: EMC1-related global developmental delay, hypotonia, scoliosis, and cerebellar atrophy (strong, biallelic autosomal, loss of function) PMID:23105016; EMC1-related global developmental delay, hypotonia, scoliosis, and cerebellar atrophy (limited, monoallelic autosomal, dominant negative) PMID:26942288
- EP300: EP300-related retinitis pigmentosa (limited, monoallelic autosomal, undetermined) PMID:29320387
- EPG5: EPG5-related immunodeficiency, cardiomyopathy, cataract, hypopigmentation, and absent corpus callosum (definitive, biallelic autosomal, loss of function) PMID:3344762
- EPHA2: EPHA2-related cataract (definitive, monoallelic autosomal, loss of function) PMID:19005574
- ERBB3: ERBB3-related lethal congenital contracture syndrome (strong, biallelic autosomal, undetermined) PMID:17701904
- ERCC1: ERCC1-related cerebrooculofacioskeletal syndrome (definitive, biallelic autosomal, loss of function) PMID:23623389
- ERCC2: ERCC2-related trichothiodystrophy photosensitive (definitive, biallelic autosomal, loss of function) PMID:7585650
- ERCC3: ERCC3-related trichothiodystrophy photosensitive (definitive, biallelic autosomal, loss of function) PMID:16947863
- ERCC5 (ERCC excision repair 5, endonuclease): ERCC5-related xeroderma pigmentosum, group G (definitive, biallelic autosomal, loss of function) PMID:9096355
- ERCC6: ERCC6-related Cockayne syndrome (definitive, biallelic autosomal, loss of function) PMID:9443879
- ERCC8: ERCC8-related Cockayne syndrome (definitive, biallelic autosomal, loss of function) PMID:7664335
- ESCO2: ESCO2-related Roberts syndrome (definitive, biallelic autosomal, loss of function) PMID:3740099
- ESPN (espin): ESPN-related Usher syndrome (limited, biallelic autosomal, undetermined) PMID:29572253
- ETFDH: ETFDH-related glutaric aciduria (definitive, biallelic autosomal, loss of function)
- EXOSC2: EXOSC2-related short stature, hearing loss, retinitis pigmentosa, and distinctive facies syndrome (limited, biallelic autosomal, undetermined) PMID:36069504
- EYA1: EYA1-related branchiootorenal syndrome (definitive, monoallelic autosomal, loss of function) PMID:10655545
- EYS: EYS-related retinitis pigmentosa (definitive, biallelic autosomal, loss of function) PMID:18836446
- FA2H: FA2H-related spastic paraplegia (definitive, biallelic autosomal, loss of function)
- FAM111A: FAM111A-related Kenny-Caffey syndrome (definitive, monoallelic autosomal, gain of function) PMID:23684011
- FAM161A: FAM161A-related retinitis pigmentosa (definitive, biallelic autosomal, loss of function) PMID:10507729
- FAR1: FAR1-related severe intellectual disability, epilepsy, and cataracts (definitive, biallelic autosomal, loss of function) PMID:25439727
- FBN1: FBN1-related Marfan syndrome (definitive, monoallelic autosomal, loss of function) PMID:8428751; FBN1-related Weill-Marchesani syndrome (strong, monoallelic autosomal, undetermined) PMID:8406497; FBN1-related isolated ectopia lentis (limited, monoallelic autosomal, undetermined) PMID:22539873; FBN1-related Marfan syndrome (definitive, biallelic autosomal, loss of function) PMID:8428751
- FBN2: FBN2-related congenital contractural arachnodactyly (definitive, monoallelic autosomal, dominant negative) PMID:8900230
- FDFT1: FDFT1-related retinitis pigmentosa (limited, biallelic autosomal, undetermined) PMID:29320387
- FGF10: FGF10-related lacrimo-auriculo-dento-digital syndrome (LADD)  (definitive, monoallelic autosomal, loss of function) PMID:16501574
- FGFR3: FGFR3-related lacrimo-auriculo-dento-digital syndrome (LADD)  (definitive, monoallelic autosomal, undetermined) PMID:28483234
- FKRP: FKRP-related congenital alpha-dystroglycanopathy with brain and eye anomalies (definitive, biallelic autosomal, loss of function) PMID:12707439
- FKTN: FKTN-related muscular dystrophy-dystroglycanopathy congenital with brain and eye anomalies, type A (definitive, biallelic autosomal, loss of function) PMID:12601708
- FLNB (filamin B): FLNB-related spondylocarpotarsal synostosis syndrome (definitive, biallelic autosomal, loss of function) PMID:14991055; FLNB-related Larsen syndrome (definitive, monoallelic autosomal, undetermined)
- FLVCR1: FLVCR1-related ataxia, posterior column, with retinitis pigmentosa (definitive, biallelic autosomal, undetermined) PMID:21267618
- FNBP4: FNBP4-related MAC spectrum with limb anomalies (limited, biallelic autosomal, undetermined) PMID:23703728
- FOXC1: FOXC1-related Axenfeld-Rieger syndrome (definitive, monoallelic autosomal, loss of function) PMID:18498376
- FOXC2 (forkhead box C2): FOXC2-related lymphedema-distichiasis syndrome (definitive, monoallelic autosomal, loss of function) PMID:14269895
- FOXD3: FOXD3-related anterior segment dysgenesis (limited, monoallelic autosomal, undetermined) PMID:22815627
- FOXE3: FOXE3-related congenital primary aphakia (definitive, biallelic autosomal, loss of function) PMID:11159941; FOXE3-related anterior segment mesenchymal dysgenesis (definitive, monoallelic autosomal, loss of function) PMID:3550563; FOXE3-related congenital cataract (definitive, biallelic autosomal, undetermined) PMID:28418495; FOXE3-related congenital cataract (definitive, monoallelic autosomal, undetermined) PMID:17893665
- FOXL2: FOXL2-related blepharophimosis, ptosis, and epicanthus inversus syndrome (definitive, monoallelic autosomal, loss of function) PMID:21325395
- FRAS1: FRAS1-related Fraser syndrome (definitive, biallelic autosomal, loss of function) PMID:18203166
- FREM1: FREM1-related Manitoba oculotrichoanal syndrome (definitive, biallelic autosomal, loss of function) PMID:17352387
- FREM2: FREM2-related Fraser syndrome (definitive, biallelic autosomal, loss of function)
- FRMD7: FRMD7-related nystagmus, congenital (definitive, monoallelic X hemizygous, loss of function) PMID:17013395
- FSCN2: FSCN2-related retinitis pigmentosa (limited, monoallelic autosomal, loss of function) PMID:11527955
- FTL: FTL-related hereditary hyperferritinemia-cataract syndrome (definitive, monoallelic autosomal, loss of function) PMID:19176363
- FYCO1: FYCO1-related congenital cataract (definitive, biallelic autosomal, loss of function) PMID:21636066
- FZD4: FZD4-related exudative vitreoretinopathy (definitive, monoallelic autosomal, loss of function) PMID:12172548
- FZD5: FZD5-related coloboma (strong, monoallelic autosomal, dominant negative) PMID:26908622
- GALK1 (galactokinase 1): GALK1-related galactokinase deficiency with cataracts (definitive, biallelic autosomal, loss of function) PMID:10790206
- GALT: GALT-related galactosemia (definitive, biallelic autosomal, loss of function) PMID:1610789
- GCNT2: GCNT2-related cataract with adult i phenotype (definitive, biallelic autosomal, loss of function) PMID:28224043
- GDF3: GDF3-related microphthalmia with coloboma (limited, monoallelic autosomal, undetermined); GDF3-related microphthalmia, isolated (limited, monoallelic autosomal, undetermined)
- GDF6: GDF6-related microphthalmia (definitive, monoallelic autosomal, undetermined)
- GEMIN4: GEMIN4-related neurodevelopmental disorder with microcephaly, cataracts, and renal abnormalities (strong, biallelic autosomal, undetermined) PMID:25558065
- GFER (growth factor, augmenter of liver regeneration): GFER-related mitochondrial progressive myopathy with congenital cataract, hearing loss and developmental delay (moderate, biallelic autosomal, loss of function) PMID:19409522
- GGCX: GGCX-related pseudoxanthoma elasticum-like skin manifestations with eye anomalies (definitive, biallelic autosomal, loss of function) PMID:24739904
- GJA1: GJA1-related Hallermann-Streiff syndrome (limited, biallelic autosomal, undetermined) PMID:14981729; GJA1-related oculodentodigital dysplasia (definitive, biallelic autosomal, loss of function) PMID:16816024; GJA1-related oculodentodigital dysplasia (definitive, monoallelic autosomal, dominant negative) PMID:2157843
- GJA3: GJA3-related cataract (definitive, monoallelic autosomal, undetermined) PMID:10746562
- GJA8: GJA8-related cataract (definitive, monoallelic autosomal, undetermined) PMID:14627691
- GJB6: GJB6-related ectodermal dysplasia, Clouston type (definitive, monoallelic autosomal, undetermined) PMID:11017065
- GLA: GLA-related Fabry disease (definitive, monoallelic X hemizygous, loss of function) PMID:2160973
- GMPPA: GMPPA-related alacrima, achalasia and intellectual disability (definitive, biallelic autosomal, loss of function) PMID:24035193
- GNAQ: GNAQ-related familial Sturge-Weber syndrome (limited, monoallelic autosomal, undetermined) PMID:28454448; GNAQ-related Sturge-Weber syndrome (strong, monoallelic autosomal, gain of function) PMID:23656586
- GNAS: GNAS-related pseudohypoparathyroidism Ia (definitive, mitochondrial, undetermined); GNAS-related pseudopseudohypoparathyroidism (definitive, mitochondrial, undetermined); GNAS-related pseudohypoparathyroidism Ic (definitive, monoallelic autosomal, undetermined)
- GNAT1: GNAT1-related Rod-cone dystrophy (strong, biallelic autosomal, loss of function) PMID:27977773; GNAT1-related Night blindness, congenital stationary, autosomal dominant 3 (definitive, monoallelic autosomal, undetermined) PMID:29850563; GNAT1-related Night blindness, congenital stationary, type 1G (limited, biallelic autosomal, undetermined) PMID:22190596
- GNAT2: GNAT2-related Achromatopsia 4 (definitive, biallelic autosomal, loss of function) PMID:31058429
- GNB3: GNB3-related congenital stationary night blindness (limited, biallelic autosomal, loss of function) PMID:27063057
- GNPAT (glyceronephosphate O-acyltransferase): GNPAT-related rhizomelic chondrodysplasia punctata (definitive, biallelic autosomal, loss of function) PMID:9843043
- GNPTG: GNPTG-related mucolipidosis type III complementation group C (definitive, biallelic autosomal, loss of function) PMID:19370764
- GPATCH3: GPATCH3-related congenital glaucoma (limited, biallelic autosomal, undetermined) PMID:28397860
- GPR143: GPR143-related ocular albinism (definitive, monoallelic X hemizygous, loss of function) PMID:7647783
- GPR179: GPR179-related night blindness, congenital stationary (complete) (definitive, biallelic autosomal, loss of function)
- GPR45: GPR45-related cone-rod dystrophy (limited, biallelic autosomal, undetermined) PMID:29320387
- GRHL2: GRHL2-related posterior polymorphous corneal dystrophy (strong, monoallelic autosomal, undetermined) PMID:29499165
- GRIP1: GRIP1-related Fraser syndrome (strong, biallelic autosomal, loss of function) PMID:24357607
- GRK1: GRK1-related Oguchi disease (definitive, biallelic autosomal, loss of function) PMID:9020843
- GRM6: GRM6-related congenital stationary night blindness (definitive, biallelic autosomal, loss of function) PMID:17405131
- GRN: GRN-related ceroid lipofuscinosis, neuronal (strong, biallelic autosomal, loss of function)
- GSN: GSN-related amyloidosis, Finnish type (definitive, biallelic autosomal, undetermined)
- GUCA1A: GUCA1A-related cone dystrophy (definitive, monoallelic autosomal, undetermined); GUCA1A-related cone-rod dystrophy (definitive, monoallelic autosomal, undetermined) PMID:28442884; GUCA1A-related macular dystrophy (strong, monoallelic autosomal, gain of function) PMID:28125083
- GUCA1B: GUCA1B-related retinal dystrophy (limited, monoallelic autosomal, undetermined) PMID:21405999
- GUCY2D: GUCY2D-related Leber congenital amaurosis  (definitive, biallelic autosomal, loss of function) PMID:8944027; GUCY2D-related cone-rod dystrophy (definitive, monoallelic autosomal, undetermined) PMID:29061346; GUCY2D-related central areolar choroidal dystrophy (limited, biallelic autosomal, undetermined) PMID:22695961
- GZF1: GZF1-related joint laxity, short stature, and myopia (strong, biallelic autosomal, loss of function) PMID:28475863
- HADHA: HADHA-related long chain 3-hydroxyacyl-CoA dehydrogenase deficiency (definitive, biallelic autosomal, loss of function) PMID:7811722
- HARS1: HARS1-related Usher syndrome (limited, biallelic autosomal, undetermined) PMID:22279524
- HCCS: HCCS-related linear skin defects with microphthalmia (moderate, monoallelic X heterozygous, loss of function) PMID:17033964
- HESX1: HESX1-related septooptic dysplasia (strong, biallelic autosomal, loss of function)
- HGSNAT: HGSNAT-related mucopolysaccharidosis type IIIC (definitive, biallelic autosomal, loss of function) PMID:16960811; HGSNAT-related retinitis pigmentosa (limited, biallelic autosomal, undetermined) PMID:25859010
- HK1: HK1-related retinitis pigmentosa (limited, monoallelic autosomal, undetermined) PMID:25190649
- HKDC1: HKDC1-related retinitis pigmentosa (limited, biallelic autosomal, undetermined) PMID:30085091
- HMGB3: HMGB3-related colobomatous microphthalmia, microcephaly, intellectual disability, and short stature (limited, monoallelic X hemizygous, loss of function) PMID:24993872
- HMX1: HMX1-related oculoauricular syndrome (definitive, biallelic autosomal, loss of function) PMID:18423520
- HOXA1: HOXA1-related Bosley-Salih-Alorainy syndrome (definitive, biallelic autosomal, loss of function) PMID:18412118
- HPS1: HPS1-related Hermansky-Pudlak syndrome (definitive, biallelic autosomal, loss of function) PMID:10971344
- HPS3: HPS3-related Hermansky-Pudlak syndrome (definitive, biallelic autosomal, loss of function) PMID:11590544
- HPS4: HPS4-related Hermansky-Pudlak syndrome (definitive, biallelic autosomal, loss of function) PMID:11836498
- HPS5: HPS5-related Hermansky-Pudlak syndrome (definitive, biallelic autosomal, loss of function) PMID:12548288
- HPS6: HPS6-related Hermansky-Pudlak syndrome (definitive, biallelic autosomal, loss of function) PMID:12548288
- HSF4: HSF4-related cataract (definitive, monoallelic autosomal, undetermined) PMID:12089525; HSF4-related cataract (definitive, biallelic autosomal, undetermined) PMID:30143024
- HSPG2: HSPG2-related Schwartz-Jampel syndrome (definitive, biallelic autosomal, loss of function) PMID:11101850
- HYCC1 (hyccin PI4KA lipid kinase complex subunit 1): HYCC1-related leukodystrophy, hypomyelinating (definitive, biallelic autosomal, loss of function) PMID:17928815
- IARS2: IARS2-related cataracts, growth hormone deficiency, sensory neuropathy, sensorineural hearing loss, and skeletal dysplasia (limited, biallelic autosomal, loss of function) PMID:25130867
- IDH3A: IDH3A-related Retinitis pigmentosa (strong, biallelic autosomal, loss of function) PMID:28412069
- IDH3B: IDH3B-related retinitis pigmentosa (strong, biallelic autosomal, loss of function) PMID:18806796
- IFIH1: IFIH1-related Singleton-Merten syndrome (strong, monoallelic autosomal, gain of function) PMID:25620204
- IFT122: IFT122-related cranioectodermal dysplasia (definitive, biallelic autosomal, undetermined) PMID:20493458
- IFT140: IFT140-related short-rib thoracic dysplasia with or without polydactyly (definitive, biallelic autosomal, loss of function) PMID:22503633
- IFT172: IFT172-related short-rib thoracic dysplasia with or without polydactyly (definitive, biallelic autosomal, loss of function) PMID:24140113
- IFT27 (intraflagellar transport 27): IFT27-related Bardet-Biedl syndrome (limited, biallelic autosomal, undetermined) PMID:24488770
- IFT38: CLUAP1-related ciliopathy syndrome (strong, biallelic autosomal, loss of function) PMID:28679688; CLUAP1-related Leber congenital amaurosis (strong, biallelic autosomal, undetermined) PMID:26820066
- IFT43: IFT43-related non-syndromic retinal degeneration (limited, biallelic autosomal, undetermined) PMID:28973684
- IFT52: IFT52-related short-rib thoracic dysplasia with or without polydactyly (strong, biallelic autosomal, loss of function) PMID:26880018
- IFT54: TRAF3IP1-related Senior-Loken syndrome (definitive, biallelic autosomal, undetermined) PMID:26487268
- IFT88: IFT88-related non-syndromic retinal degeneration (limited, biallelic autosomal, loss of function) PMID:29978320
- IGBP1 (immunoglobulin binding protein 1): IGBP1-related agenesis of the corpus callosum with intellectual developmental disorder-ocular coloboma-micrognathia (limited, monoallelic X hemizygous, undetermined) PMID:23871722
- IMPDH1: IMPDH1-related retinitis pigmentosa  (definitive, monoallelic autosomal, dominant negative) PMID:16214101; IMPDH1-related Leber cogenital amaurosis (definitive, monoallelic autosomal, undetermined)
- IMPG1: IMPG1-related macular dystrophy, vitelliform (definitive, monoallelic autosomal, loss of function) PMID:28644393
- IMPG2: IMPG2-related retinitis pigmentosa (definitive, biallelic autosomal, loss of function) PMID:20673862; IMPG2-related macular dystrophy, vitelliform (definitive, monoallelic autosomal, loss of function) PMID:28644393
- INPP5E: INPP5E-related intellectual development disorder, truncal obesity, retinal dystrophy, and micropenis (definitive, biallelic autosomal, loss of function) PMID:19668215; INPP5E-related Joubert syndrome (definitive, biallelic autosomal, undetermined) PMID:19668216
- INPP5K: INPP5K-related muscular dystrophy, congenital, with cataracts, and intellectual disability (strong, biallelic autosomal, undetermined) PMID:28190459
- INTS1 (integrator complex subunit 1): INTS1-related neurodevelopmental disorder with cataracts, hypotonia and gait abnormality (strong, biallelic autosomal, loss of function) PMID:30622326
- IPO13: IPO13-related ocular coloboma, microphthalmia, and cataract (strong, biallelic autosomal, loss of function) PMID:29700284
- IQCB1: IQCB1-related Leber congenital amaurosis (definitive, biallelic autosomal, loss of function) PMID:29219953
- ITM2B: ITM2B-related retinal dystrophy with inner retinal dysfunction and ganglion cell abnormalities (limited, monoallelic autosomal, undetermined) PMID:24026677
- ITPR1: ITPR1-related Gillespie Syndrome (definitive, monoallelic autosomal, dominant negative) PMID:27108798; ITPR1-related Gillespie Syndrome (definitive, biallelic autosomal, loss of function) PMID:27108797
- JAG1: JAG1-related Alagille syndrome (definitive, monoallelic autosomal, loss of function) PMID:35761784
- JAM3: JAM3-related hemorrhagic destruction of the brain, subependymal calcification, and cataracts (strong, biallelic autosomal, loss of function) PMID:23255084
- KAT6B: KAT6B-related Say-Barber-Biesecker-Young-Simpson syndrome (definitive, monoallelic autosomal, loss of function) PMID:30569622; KAT6B-related genitopatellar syndrome (definitive, monoallelic autosomal, dominant negative) PMID:22265014
- KCNJ13: KCNJ13-related Leber congenital amaurosis (definitive, biallelic autosomal, loss of function) PMID:21763485; KCNJ13-related snowflake vitreoretinal degeneration (definitive, monoallelic autosomal, undetermined) PMID:18179896
- KCNV2: KCNV2-related retinal cone dystrophy (definitive, biallelic autosomal, loss of function); KCNV2-related cone dystrophy with supernormal rod responses (definitive, biallelic autosomal, undetermined) PMID:16909397
- KERA: KERA-related cornea plana (definitive, biallelic autosomal, loss of function) PMID:10802664
- KIAA0586 (KIAA0586): KIAA0586-related Joubert syndrome (definitive, biallelic autosomal, loss of function) PMID:26026149
- KIAA1549: KIAA1549-related retinitis pigmentosa (limited, biallelic autosomal, undetermined) PMID:30120214
- KIF11: KIF11-related microcephaly with or without chorioretinopathy, lymphedema, and developmental delay (definitive, monoallelic autosomal, loss of function) PMID:15930898
- KIF21A: KIF21A-related fibrosis of extraocular muscles, congenital 1 (definitive, monoallelic autosomal, undetermined) PMID:17511870; KIF21A-related fibrosis of extraocular muscles, congenital 3B (limited, monoallelic autosomal, undetermined) PMID:18332320
- KIF7: KIF7-related acrocallosal syndrome (definitive, biallelic autosomal, loss of function)
- KIT: KIT-related piebaldism (definitive, monoallelic autosomal, loss of function) PMID:1717985
- KIZ: KIZ-related retinitis pigmentosa  (strong, biallelic autosomal, loss of function) PMID:28837078
- KLHL7: KLHL7-related retinitis pigmentosa  (strong, monoallelic autosomal, undetermined) PMID:22084217; KLHL7-related PERCHING syndrome (developmental delay, dysmorphism, feeding and respiratory difficulties, hypotonia, and joint contractures) (strong, biallelic autosomal, loss of function) PMID:27392078
- KRT12: KRT12-related Meesmann corneal dystrophy (definitive, monoallelic autosomal, dominant negative) PMID:9399908
